cellular response to mechanical stimulus
Xenopus tropicalis, Gene Ontology annotations

Any process that results in a change in state or activity of a cell (in terms of movement, secretion, enzyme production, gene expression, etc.) as a result of a mechanical stimulus.

Identifier: GO:0071260
Synonyms: cellular mechanical stimulus response
Parent terms: is a response to mechanical stimulus; is a cellular response to abiotic stimulus; is a cellular response to external stimulus
Aspect: biological process
Evidence codes: ISS sequence or structural similarity

Genes annotated directly (1):
- tmem87b (transmembrane protein 87B): acts upstream of or within, ISS
